Curated Gene Ontology annotations of one organism
Evidence codes: EXP inferred from experiment; IDA direct assay; IMP mutant phenotype

O-methyltransferase activity (molecular function, GO:0008171)
- mycE (Mycinamicin VI 2''-O-methyltransferase): enables, IDA PMID:19415708; enables, IDA PMID:21884704
- mycF (Mycinamicin III 3''-O-methyltransferase): enables, IDA PMID:19415708

heme binding (molecular function, GO:0020037)
- mycG (Mycinamicin IV hydroxylase/epoxidase): enables, IDA PMID:22952225

iron ion binding (molecular function, GO:0005506)
- mycG: enables, IDA PMID:22952225

magnesium ion binding (molecular function, GO:0000287)
- mycE: enables, IDA PMID:19415708; enables, IDA PMID:21884704
- mycF: enables, IDA PMID:19415708

monooxygenase activity (molecular function, GO:0004497)
- mycG: enables, IDA PMID:18804032
- mycCI (Mycinamicin VIII C21 methyl hydroxylase): enables, IDA PMID:18804032

mycinamicin VI 2''-O-methyltransferase activity (molecular function, GO:0102302)
- mycE: enables, EXP PMID:21884704; enables, EXP PMID:19415708

small molecule binding (molecular function, GO:0036094)
- mycF: enables, EXP PMID:25692963

antibiotic biosynthetic process (biological process, GO:0017000)
- mycE: involved in, IDA PMID:19415708; involved in, IDA PMID:21884704
- mycG: involved in, IDA PMID:18804032; involved in, IMP PMID:22547618
- mycCI: involved in, IDA PMID:18804032; involved in, IMP PMID:22547618
- mycF: involved in, IDA PMID:19415708

methylation (biological process, GO:0032259)
- mycE: involved in, IDA PMID:19415708
- mycF: involved in, IDA PMID:19415708

protein homotetramerization (biological process, GO:0051289)
- mycE: involved in, IDA PMID:21884704

Organism: Micromonospora griseorubida
